# N-acetyl-beta-D-glucosaminide beta-(1,3)-galactosyltransferase activity

Organism: Xenopus laevis
Source: Gene Ontology annotations
Aspect: molecular function
Evidence codes: IEA electronic annotation

Catalysis of the reaction: an N-acetyl-beta-D-glucosaminyl derivative + UDP-alpha-D-galactose = a beta-D-galactosyl-(1->3)-N-acetyl-beta-D-glucosaminyl derivative + H+ + UDP.

Genes annotated directly (1):
- b3galt1.L (Beta-1,3-galactosyltransferase 1 L homeolog): enables, IEA

Identifier: GO:0008499
Synonyms: UDP-Gal:beta-GlcNAc beta-1,3-galactosyltransferase activity; UDP-galactose beta-N-acetylglucosamine beta-1,3-galactosyltransferase activity; UDP-galactose:beta-N-acetylglucosamine beta-1,3-galactosyltransferase activity
Parent terms: is a UDP-galactosyltransferase activity; is a beta-1,3-galactosyltransferase activity
